# regulation of mRNA stability (GO:0043488)

Organism: Mus musculus
Source: miEAA, GO Annotations indirect mature

microRNAs (81):
- mmu-let-7b-5p
- mmu-miR-1187
- mmu-miR-1192
- mmu-miR-129-1-3p
- mmu-miR-129-2-3p
- mmu-miR-129-5p
- mmu-miR-134-5p
- mmu-miR-141-3p
- mmu-miR-146a-5p
- mmu-miR-149-5p
- mmu-miR-150-5p
- mmu-miR-17-5p
- mmu-miR-181a-5p
- mmu-miR-1938
- mmu-miR-203-3p
- mmu-miR-21a-5p
- mmu-miR-223-3p
- mmu-miR-26a-5p
- mmu-miR-290a-5p
- mmu-miR-292a-5p
- mmu-miR-298-5p
- mmu-miR-29a-3p
- mmu-miR-3064-5p
- mmu-miR-3085-3p
- mmu-miR-3087-3p
- mmu-miR-30e-5p
- mmu-miR-3108-5p
- mmu-miR-324-3p
- mmu-miR-329-3p
- mmu-miR-338-3p
- mmu-miR-340-5p
- mmu-miR-342-3p
- mmu-miR-342-5p
- mmu-miR-344d-3p
- mmu-miR-344e-3p
- mmu-miR-3470a
- mmu-miR-3470b
- mmu-miR-34b-5p
- mmu-miR-362-3p
- mmu-miR-362-5p
- mmu-miR-375-3p
- mmu-miR-377-3p
- mmu-miR-380-3p
- mmu-miR-410-3p
- mmu-miR-466a-5p
- mmu-miR-466b-5p
- mmu-miR-466c-5p
- mmu-miR-466d-5p
- mmu-miR-466e-5p
- mmu-miR-466f-3p
- mmu-miR-466i-3p
- mmu-miR-466i-5p
- mmu-miR-466k
- mmu-miR-466l-5p
- mmu-miR-466m-3p
- mmu-miR-466n-3p
- mmu-miR-466o-3p
- mmu-miR-466o-5p
- mmu-miR-466p-5p
- mmu-miR-466q
- mmu-miR-467f
- mmu-miR-470-5p
- mmu-miR-471-3p
- mmu-miR-488-3p
- mmu-miR-495-3p
- mmu-miR-501-5p
- mmu-miR-5101
- mmu-miR-5107-5p
- mmu-miR-5110
- mmu-miR-541-5p
- mmu-miR-546
- mmu-miR-574-5p
- mmu-miR-669c-3p
- mmu-miR-7013-3p
- mmu-miR-7055-3p
- mmu-miR-713
- mmu-miR-743a-3p
- mmu-miR-743b-3p
- mmu-miR-758-3p
- mmu-miR-7b-5p
- mmu-miR-9-5p
